microRNA set: NONHSAG023512
Species: Homo sapiens
Database: miEAA, NPInter mature

microRNAs (3):
- hsa-miR-615-3p
- hsa-miR-29b-2-5p
- hsa-miR-29a-5p
